Set: Stickler syndrome
Species: Homo sapiens
Database: Enrichr library Rare Diseases AutoRIF ARCHS4 Predictions
Set type: genes associated with a disease
Resource: https://amp.pharm.mssm.edu/geneshot/

Genes (200):
SERPIND1, TGOLN2, SEMA4G, EIF4G1, GLUD1, EPS8L2, A2M, TNS3, PROC, FKBP10, MYH9, CDC42BPB, GNA11, NAGLU, LAMB2, COL16A1, PLOD3, ARHGEF17, CDC42EP1, ITIH2, FLNA, CAVIN1, PTPRK, MINK1, COL6A2,
LAMP1, PVR, MST1P2, TMEM63B, SEC16A, TRAM2, GTF3C1, SLC4A2, H6PD, EXT1, EPAS1, NID1, SLC38A10, MXRA8, CKAP4, ITGB1, SEC61A1, PLOD2, SPARC, CHPF, SDF4, LAMC1, AGT, PLXNA1, CTNNA1,
DVL3, ASXL1, COL27A1, PDGFRB, POR, RUSF1, SH3PXD2A, ITIH3, APP, LTBP2, HDLBP, APLP2, ALDH4A1, ARFGAP1, GBF1, UPF1, TAOK2, TBC1D9B, PTK7, MOGS, MRC2, ZDHHC5, TSPAN9, LRP5, ABL1,
TF, POFUT1, CD151, OAF, NOP9, EMILIN1, SPTBN1, LRP1, BCAR1, PCNX3, FAM168B, P4HB, FNDC3B, AP3D1, SERPINH1, GPR107, SURF4, SLC12A4, CTIF, MYO1C, RAB11FIP5, PRKCSH, ATN1, LAMB1, SLC39A7,
ADAMTS2, DAB2IP, MAN1B1, VAV2, ADCY6, NOMO2, MMP14, MPRIP, C3, FSTL1, COL3A1, PXDN, MST1, COL6A1, TM9SF4, BOK, ASGR2, MYOF, PHRF1, ANKRD52, MGAT4B, RRBP1, RP11-958N24.1, PLOD1, CNOT12,
APOH, PLXNB2, SEPTIN9, LASP1, ITGB5, AMBP, LOXL2, SNX33, SLC39A14, INPPL1, GALNT2, ARHGAP35, CIC, HEG1, KHNYN, KIF1C, F2, SCARF2, SELENON, SH3BP4, NIBAN2, ADGRA2, SORBS3, CALR, TIMP2,
KIRREL1, TPM4, TMEM214, BAG6, AKT1, BMP1, MEGF8, NCOR2, VASN, ATRN, NUCB1, INF2, ACTN4, DAG1, ERF, ZSWIM8, COL5A1, SUPT6H, C4A, COL18A1, FN1, EFEMP2, CTNND1, IL13RA1, SERPINF2,
TRIO, SHC1, COL12A1, CHPF2, NOMO1, COL4A2, GANAB, UBR4, LMNA, PARVA, EHD2, NFE2L1, PRRC2A, EVC, ACIN1, OSMR, TTYH3, PXDC1, ACTN1, SCAF1, SEC16B, PDIA4, NDST1, ZC3H7B, POFUT2
